SIX6
Homo sapiens, Harmonizome dataset Pathway Commons Protein-Protein Interactions

SIX homeobox 6. The protein encoded by this gene is a homeobox protein that is similar to the Drosophila 'sine oculis' gene product. This gene is found in a cluster of related genes on chromosome 14 and is thought to be involved in eye development. Defects in this gene are a cause of isolated microphthalmia with cataract type 2 (MCOPCT2). [provided by RefSeq, Jul 2008] (NCBI Entrez Gene Database, 4990)

Link: http://www.ncbi.nlm.nih.gov/gene/4990
Set type: interacting protein
Association: protein-protein associations from low-throughput or high-throughput protein-protein interaction data
Measurement: association by data aggregation

Genes (4):
TLE5 TLE1 GTF2A1L UBC
